# Hematopoietic cell lineage

Organism: Homo sapiens
Source: miEAA, miRPathDB KEGG mature

microRNAs (6):
hsa-miR-451a, hsa-miR-335-5p, hsa-miR-34a-5p, hsa-miR-204-5p, hsa-miR-3682-3p, hsa-miR-3661
